GO term: positive regulation of cardiac muscle cell proliferation
Species: Macaca mulatta
Database: Gene Ontology annotations
Description: Any process that activates or increases the frequency, rate or extent of cardiac muscle cell proliferation.
Identifier: GO:0060045
Parent terms: is a positive regulation of cell population proliferation; is a positive regulation of cardiac muscle tissue growth; is a regulation of cardiac muscle cell proliferation
Regulates: positively regulates cardiac muscle cell proliferation
Aspect: biological process
Evidence codes: IEA electronic annotation

Genes annotated directly: involved in, IEA (10):
- TBX2 (T-box transcription factor 2)
- NOTCH1 (notch receptor 1)
- YAP1 (Yes1 associated transcriptional regulator)
- BMPR1A (bone morphogenetic protein receptor type 1A)
- RBPJ (recombination signal binding protein for immunoglobulin kappa J region)
- ERBB4 (erb-b2 receptor tyrosine kinase 4)
- BMP10 (bone morphogenetic protein 10)
- GLI1 (GLI family zinc finger 1)
- TBX20 (T-box transcription factor 20)
- ZFPM2 (zinc finger protein, FOG family member 2)
